Organism: Mus musculus
Source: miEAA, miRWalk GO mature

microRNAs (10):
- mmu-miR-451a
- mmu-miR-26a-5p
- mmu-miR-9-5p
- mmu-miR-19b-3p
- mmu-miR-297a-5p
- mmu-miR-362-5p
- mmu-miR-340-5p
- mmu-let-7b-5p
- mmu-miR-7b-5p
- mmu-miR-23a-3p

microRNA set: GO0097110 scaffold protein binding
